Organism: Homo sapiens
Source: Gene Ontology annotations
Aspect: molecular function
Evidence codes: IBA biological aspect of ancestor; IDA direct assay; IEA electronic annotation; IMP mutant phenotype; ISS sequence or structural similarity; TAS traceable author statement

Genes annotated directly (3):
- RYR2 (ryanodine receptor 2): enables, IDA (part of release of sequestered calcium ion into cytosol) PMID:12443530; IMP PMID:12919952; IDA PMID:17921453; IDA PMID:19220289; 4 more
- RYR1 (ryanodine receptor 1): enables, IDA PMID:10026226; IMP PMID:11741831; IMP PMID:16163667; TAS PMID:19095005; 5 more
- RYR3 (ryanodine receptor 3): enables, TAS PMID:19095005; IEA; ISS; IBA

GO term: ryanodine-sensitive calcium-release channel activity
Enables transmembrane transfer of calcium ions from an intracellular store to the cytosol on induction by increased calcium concentration and is sensitive to the plant alkaloid ryanodine.
Identifier: GO:0005219
Parent terms: is a calcium-induced calcium release activity
